Drymomantis fallax: curated Gene Ontology annotations
Source: UniProt-GOA
Evidence codes: IDA direct assay; ISS sequence or structural similarity

extracellular region (cellular component, GO:0005576)
- B5LUQ6 (Preprofallaxidin-5): located in, IDA PMID:18803332; located in, ISS
- P86164 (Fallaxidin-3.2.1): located in, IDA PMID:18803332
- B5LUR1 (Preprofallaxidin-9): located in, IDA PMID:18803332
- B5LUR0 (Preprofallaxidin-8): located in, IDA PMID:18803332
- P86165 (Fallaxidin-3.1.1): located in, IDA PMID:18803332
- B5LUQ8 (Preprofallaxidin-6): located in, IDA PMID:18803332
- B5LUQ5 (Preprofallaxidin-4): located in, IDA PMID:18803332; located in, ISS
- B5LUQ3 (Preprofallaxidin-2): located in, IDA PMID:18803332
- B5LUQ4 (Preprofallaxidin-1): located in, IDA PMID:18803332
- B5LUQ7 (Preprofallaxidin-3): located in, IDA PMID:18803332
- B5LUQ9 (Preprofallaxidin-7): located in, IDA PMID:18803332

defense response to Gram-negative bacterium (biological process, GO:0050829)
- P86164: NOT involved in, IDA PMID:18803332
- B5LUR1: NOT involved in, IDA PMID:18803332
- B5LUR0: NOT involved in, IDA PMID:18803332
- P86165: NOT involved in, IDA PMID:18803332
- B5LUQ8: NOT involved in, IDA PMID:18803332
- B5LUQ7: NOT involved in, IDA PMID:18803332
- B5LUQ9: NOT involved in, IDA PMID:18803332

defense response to Gram-positive bacterium (biological process, GO:0050830)
- P86164: NOT involved in, IDA PMID:18803332
- B5LUR1: involved in, IDA PMID:18803332
- B5LUR0: involved in, IDA PMID:18803332
- P86165: NOT involved in, IDA PMID:18803332
- B5LUQ8: NOT involved in, IDA PMID:18803332
- B5LUQ3: involved in, IDA PMID:18803332
- B5LUQ4: involved in, IDA PMID:18803332
- B5LUQ7: NOT involved in, IDA PMID:18803332
- B5LUQ9: NOT involved in, IDA PMID:18803332

defense response to bacterium (biological process, GO:0042742)
- B5LUQ4: involved in, IDA PMID:18803332

lymphocyte proliferation (biological process, GO:0046651)
- B5LUR1: NOT involved in, IDA PMID:18803332
- B5LUR0: NOT involved in, IDA PMID:18803332
- B5LUQ8: NOT involved in, IDA PMID:18803332
- B5LUQ7: NOT involved in, IDA PMID:18803332
- B5LUQ9: NOT involved in, IDA PMID:18803332

negative regulation of nitric-oxide synthase activity (biological process, GO:0051001)
- B5LUR1: NOT involved in, IDA PMID:18803332
- B5LUR0: NOT involved in, IDA PMID:18803332
- B5LUQ8: NOT involved in, IDA PMID:18803332
- B5LUQ4: involved in, IDA PMID:18803332
- B5LUQ7: NOT involved in, IDA PMID:18803332
- B5LUQ9: NOT involved in, IDA PMID:18803332

regulation of smooth muscle contraction (biological process, GO:0006940)
- B5LUR1: NOT involved in, IDA PMID:18803332
- B5LUR0: NOT involved in, IDA PMID:18803332
- B5LUQ8: NOT involved in, IDA PMID:18803332
- B5LUQ7: NOT involved in, IDA PMID:18803332
- B5LUQ9: NOT involved in, IDA PMID:18803332
